Pyruvate
Escherichia coli K-12, iModulonDB, PRECISE 278

Regulator: BtsR or PyrR or PdhR
Function: Pyruvate transport and metabolism
Category: Carbon Source Utilization
Method: independent component analysis of RNA-seq profiles; genes with weights of opposite sign move in opposite directions

Genes (8):
- btsT (pyruvate:H(+) symporter): weight +0.574
- yhjX (putative transporter YhjX): weight +0.169
- mqo (malate:quinone oxidoreductase): weight +0.155
- ldhA (D-lactate dehydrogenase): weight +0.119
- aceF (pyruvate dehydrogenase E2 subunit): weight +0.094
- yjiX (PF04328 family protein YjiX): weight +0.093
- aceE (pyruvate dehydrogenase E1 component): weight +0.090
- ackA (acetate kinase): weight +0.088
